IRAK4 (interleukin 1 receptor associated kinase 4)
Homo sapiens, KEA3, PhosphoSitePlus 2021 library

Content: substrates from PhosphoSitePlus

Substrates (4):
IRAK1, IRAK4, NCF1, PELI1
